Disease: X-linked deafness 5
Species: Caenorhabditis elegans
Database: Alliance of Genome Resources disease annotations
Description: A neuropathy characterized by childhood onset of auditory neuropathy and later onset of distal sensory impairment due to diffuse peripheral neuropathy that has material basis in hemizygous or homozygous mutation in the AIFM1 gene on chromosome Xq26.1.
Identifier: DOID:0111741
Synonyms: AUNX1; DFNX5; X-linked auditory neuropathy 1 with peripheral sensory neuropathy; X-linked auditory neuropathy with peripheral sensory neuropathy type 1; X-linked deafness 5 with peripheral neuropathy; X-linked HSAN with deafness
Parent terms: is a X-linked nonsyndromic deafness; is a X-linked recessive disease; is a vestibulocochlear nerve disease; is a Auditory Neuropathy
Evidence codes: IEA electronic annotation

Associated genes (1):
- wah-1 (Pyr_redox_2 domain-containing protein): implicated via orthology, IEA based on AIFM1 (Hsa)
